Organism: Homo sapiens
Source: MSigDB 2026.2.Hs, Reactome pathways

Members (35):
- RBBP8 (RB binding protein 8, endonuclease)
- BARD1 (BRCA1 associated RING domain 1)
- RAD17 (RAD17 checkpoint clamp loader component)
- ATRIP (ATR interacting protein)
- KAT5 (lysine acetyltransferase 5)
- RFC4 (replication factor C subunit 4)
- RFC3 (replication factor C subunit 3)
- RFC2 (replication factor C subunit 2)
- RHNO1 (RAD9-HUS1-RAD1 interacting nuclear orphan 1)
- SEM1 (SEM1 26S proteasome subunit)
- BLM (BLM RecQ like helicase)
- BRIP1 (BRCA1 interacting DNA helicase 1)
- RMI1 (RecQ mediated genome instability 1)
- RMI2 (RecQ mediated genome instability 2)
- WRN (WRN RecQ like helicase)
- BRCA1 (BRCA1 DNA repair associated)
- HUS1 (HUS1 checkpoint clamp component)
- RAD1 (RAD1 checkpoint DNA exonuclease)
- ATM (ATM serine/threonine kinase)
- MRE11 (MRE11 double strand break repair nuclease)
- RAD9B (RAD9 checkpoint clamp component B)
- RPA2 (replication protein A2)
- DNA2 (DNA replication helicase/nuclease 2)
- RAD9A (RAD9 checkpoint clamp component A)
- BRCA2 (BRCA2 DNA repair associated)
- RFC5 (replication factor C subunit 5)
- RPA3 (replication protein A3)
- ATR (ATR checkpoint kinase)
- TOPBP1 (DNA topoisomerase II binding protein 1)
- RPA1 (replication protein A1)
- RAD50 (RAD50 double strand break repair protein)
- NBN (nibrin)
- RAD51 (RAD51 recombinase)
- EXO1 (exonuclease 1)
- TOP3A (DNA topoisomerase III alpha)

Gene list: REACTOME_IMPAIRED_BRCA2_BINDING_TO_RAD51
Impaired BRCA2 binding to RAD51
Exact source: R-HSA-9709570
